GSTM1 (Homo sapiens): relations recorded in curated interaction databases

GSTM1 interacts with ARL6IP6 (IntAct/BioGRID) [PMID 26186194, 28514442]; CCR1 (BioGRID) [PMID 33961781]; DAO (IntAct/BioGRID) [PMID 28514442]; GRB2 (IntAct) [PMID 12577067]; GSTM2 (BioGRID/HPRD) [PMID 6500576, 12192076, 33961781]; GSTM3 (IntAct/BioGRID) [PMID 24722188]; GSTM5 (BioGRID) [PMID 33961781]; HAUS7 (IntAct/BioGRID) [PMID 26186194, 28514442]; HEXIM1 (BioGRID) [PMID 29845934]; IQCB1 (IntAct/BioGRID) [PMID 21565611]; MAP3K5 (IntAct/BioGRID/HPRD) [PMID 11278289, 12077134, 28284893]; MAPT (IntAct) [PMID 35063084]; UCP1 (BioGRID) [PMID 26186194].